Organism: Danio rerio
Source: Alliance of Genome Resources disease annotations
Evidence codes: IEA electronic annotation; TAS traceable author statement

Associated genes (3):
- galcb (galactosylceramidase b): implicated, TAS (ubx102) PMID:40305757 | implicated via orthology, IEA based on GALC (Hsa), Galc (Mmu)
- psap (prosaposin): implicated via orthology, IEA based on PSAP (Hsa), Psap (Mmu)
- galca (galactosylceramidase a): implicated via orthology, IEA based on GALC (Hsa), Galc (Mmu)

Disease: Krabbe disease
An autosomal recessive metabolic disorder caused by a deficiency of GALACTOSYLCERAMIDASE leading to intralysosomal accumulation of galactolipids such as GALACTOSYLCERAMIDES and PSYCHOSINE. It is characterized by demyelination associated with large multinucleated globoid cells, predominantly involving the white matter of the central nervous system. The loss of MYELIN disrupts normal conduction of nerve impulses.
Identifier: DOID:10587
Synonyms: beta galactocerebrosidase deficiency; classic globoid cell leukodystrophy; Diffuse Globoid Body Sclerosis; Early Onset Globoid Cell Leukodystrophy; galactocerebrosidase deficiencies; Galactocerebrosidase Deficiency
Parent terms: is a sphingolipidosis; is a Hereditary Central Nervous System Demyelinating Diseases
